positive regulation of protein neddylation
Xenopus laevis, Gene Ontology annotations

Any process that activates or increases the frequency, rate or extent of protein neddylation.

Identifier: GO:2000436
Synonyms: positive regulation of RUB1-protein conjugation
Parent terms: is a positive regulation of protein modification by small protein conjugation or removal; is a regulation of protein neddylation
Regulates: positively regulates protein neddylation
Aspect: biological process
Evidence codes: IEA electronic annotation; ISS sequence or structural similarity

Genes annotated directly (1):
- dcun1d3.L (DCN1, defective in cullin neddylation 1, domain containing 3 L homeolog): acts upstream of or within, ISS; IEA

Genes annotated directly: acts upstream of or within, IEA (5):
- dcun1d1.L (DCN1, defective in cullin neddylation 1, domain containing 1 L homeolog)
- dcun1d1.S (DCN1, defective in cullin neddylation 1, domain containing 1 S homeolog)
- dcun1d2.L (DCN1, defective in cullin neddylation 1, domain containing 2 L homeolog)
- dcun1d2.S (DCN1, defective in cullin neddylation 1, domain containing 2 S homeolog)
- dcun1d3.S (DCN1, defective in cullin neddylation 1, domain containing 3 S homeolog)
